Organism: Mus musculus
Source: Enrichr library MGI Mammalian Phenotype Level 4 2024
Set type: genes associated with a phenotype
Resource: http://www.informatics.jax.org/

Genes (10):
Abi2, Cdkn2a, Col4a1, Col4a5, Crygd, Hsf4, Nhs, Pex7, Sparc, Trpm3

Gene set: Abnormal Lens Capsule Morphology MP:0003236
